chemical compound accumulation: decreased (chitin)
Saccharomyces cerevisiae S288C, Saccharomyces Genome Database phenotype annotations

Parent terms: is a chemical compound accumulation: decreased

Genes whose perturbation gives this phenotype (1):
- NGK1 (hexokinase): null, classical genetics, GlcNAc (0.5%), significant reduction in chitin production when cells are grown in the presence of GlcNAc, as determ PMID:38622055
